Organism: Caenorhabditis elegans
Source: TransmiR v3, literature

Activated microRNAs (8):
- cel-mir-235: PMID 25504288
- cel-mir-240: PMID 25504288
- cel-mir-245: PMID 25504288
- cel-mir-44: PMID 25504288
- cel-mir-54: PMID 25504288
- cel-mir-72: PMID 25504288
- cel-mir-81: PMID 25504288
- cel-mir-82: PMID 25504288

Transcription factor: pha-4 (Defective pharyngeal development protein 4)
